Gene list: fatty acid catabolic process
Species: Homo sapiens
Database: Harmonizome dataset GO Biological Process Annotations 2025
Description: The chemical reactions and pathways resulting in the breakdown of a fatty acid, any of the aliphatic monocarboxylic acids that can be liberated by hydrolysis from naturally occurring fats and oils. Fatty acids are predominantly straight-chain acids of 4 to 24 carbon atoms, which may be saturated or unsaturated; branched fatty acids and hydroxy fatty acids also occur, and very long chain acids of over 30 carbons are found in waxes. (Gene Ontology, GO_0009062)
Link: http://amigo.geneontology.org/amigo/term/GO:0009062
Set type: biological process
Association: gene-biological process associations from curated gene annotations
Measurement: association by literature curation

Genes (61):
ABCD1, ABCD2, ABCD3, ABCD4, ABHD1, ABHD2, ABHD3, ACAA1, ACAA2, ACAD10, ACAD11, ACADL, ACADM, ACADS, ACBD5, ACOT7, ACOT8, ACOX1, ADIPOQ, ADTRP, AIG1, AUH, BDH2, CPT2, CROT,
DECR1, ECHDC1, ECHDC2, ECHS1, ECI1, ECI2, EHHADH, FA2H, GLYATL2, HACL2, HADH, HADHA, HADHB, HAO1, HSD17B10, HSD17B4, KRTAP11-1, LPIN1, LPIN2, LPIN3, MCAT, MCEE, MTLN, NUDT19, NUDT7,
NUDT8, PCCA, PCCB, PEX13, PEX2, PHYH, PLA2G15, PPARD, SLC25A17, SLC27A2, SYCP2
